Organism: Homo sapiens
Source: DSigDB
Evidence: kinase inhibitor profiling, MRC panel

Targets (2):
- MAPK15 (mitogen-activated protein kinase 15): 14.0% of control activity at 10.00uM
- ROCK2 (Rho associated coiled-coil containing protein kinase 2): 12.0% of control activity at 10.00uM

Compound: HA-1077, Dihydrochloride (Fasudil)
